Organism: Homo sapiens
Source: Harmonizome dataset PFOCR Pathway Figure Associations 2024
Set type: pathway
Association: protein-pathway associations extracted from figures in published literature
Measurement: association by literature curation

Genes (8):
- ACSL4 (acyl-CoA synthetase long chain family member 4)
- BID (BH3 interacting domain death agonist)
- GLS2 (glutaminase 2)
- GPT (glutamic--pyruvic transaminase)
- GPX4 (glutathione peroxidase 4)
- LOX (lysyl oxidase)
- VDAC2 (voltage dependent anion channel 2)
- VDAC3 (voltage dependent anion channel 3)

Gene set: PMC10917537__F1
Fundamental ferroptosis-related intracellular pathways and mitochondrial regulation (Pathway Figure Optical Character Recognition, )
Study: PMC10917537
Link: https://pfocr.wikipathways.org/figures/PMC10917537__F1.html
